# autosomal recessive limb-girdle muscular dystrophy type 29

Organism: Xenopus laevis
Source: Alliance of Genome Resources disease annotations
Evidence codes: IEA electronic annotation

An autosomal recessive limb-girdle muscular dystrophy characterized by onset of muscle weakness predominantly affecting the proximal lower limbs, although upper limb involvement also occurs that has material basis in homozygous or compound heterozygous mutation in the SNUPN gene on chromosome 15q24.

Associated genes (1):
- snupn.L (snurportin 1 L homeolog): implicated via orthology, IEA based on SNUPN (Hsa)

Identifier: DOID:0061134
Synonyms: LGMDR29; SNUPN DEFICIENCY MUSCULAR DYSTROPHY
Parent terms: is a autosomal recessive limb-girdle muscular dystrophy
